Organism: Canis lupus familiaris
Source: Gene Ontology annotations
Aspect: molecular function
Evidence codes: IEA electronic annotation

Genes annotated directly (2):
- MRM1 (mitochondrial rRNA methyltransferase 1): enables, IEA
- MRM3 (mitochondrial rRNA methyltransferase 3): enables, IEA

GO term: rRNA (guanosine-2'-O-ribose)-methyltransferase activity
Catalysis of the reaction: S-adenosyl-L-methionine + rRNA = S-adenosyl-L-homocysteine + rRNA containing 2'-O-methylguanosine.
Identifier: GO:0070039
Synonyms: rRNA (guanosine-2'-O-)-methyltransferase activity
Parent terms: is a rRNA (guanine) methyltransferase activity; is a RNA 2'-O-methyltransferase activity
